Organism: Macaca mulatta
Source: Gene Ontology annotations
Aspect: biological process
Evidence codes: IEA electronic annotation

Genes annotated directly (1):
- NUDT21 (nudix hydrolase 21): involved in, IEA

GO term: positive regulation of pro-B cell differentiation
Any process that activates or increases the frequency, rate or extent of pro-B cell differentiation.
Identifier: GO:2000975
Synonyms: positive regulation of pro-B lymphocyte differentiation
Parent terms: is a positive regulation of lymphoid progenitor cell differentiation; is a regulation of pro-B cell differentiation
Regulates: positively regulates pro-B cell differentiation
